Organism: Rattus norvegicus
Source: Gene Ontology annotations
Aspect: biological process
Evidence codes: ISS sequence or structural similarity

Genes annotated directly (2):
- Rab3gap1 (RAB3 GTPase activating protein catalytic subunit 1): involved in, ISS
- Rab3gap2 (RAB3 GTPase activating non-catalytic protein subunit 2): involved in, ISS

GO term: positive regulation of protein lipidation
Any process that activates or increases the frequency, rate or extent of protein lipidation.
Identifier: GO:1903061
Synonyms: positive regulation of lipid:protein modification; positive regulation of protein amino acid lipidation; up regulation of lipid:protein modification; up regulation of protein amino acid lipidation; up regulation of protein lipidation; up-regulation of lipid:protein modification
Parent terms: is a positive regulation of protein modification process; is a positive regulation of lipoprotein metabolic process; is a regulation of protein lipidation
Regulates: positively regulates protein lipidation
